# response to morphine

Organism: Rattus norvegicus
Source: Gene Ontology annotations
Aspect: biological process
Evidence codes: IEA electronic annotation; IEP expression pattern; IMP mutant phenotype; ISO sequence orthology; ISS sequence or structural similarity

Any process that results in a change in state or activity of a cell or an organism (in terms of movement, secretion, enzyme production, gene expression, etc.) as a result of a morphine stimulus. Morphine is an opioid alkaloid, isolated from opium, with a complex ring structure.

Genes annotated directly (22):
- Adra2a (adrenoceptor alpha 2A): involved in, IEP PMID:9105684
- Ago2 (argonaute RISC catalytic component 2): involved in, IEP PMID:23927484
- Arc (activity-regulated cytoskeleton-associated protein): involved in, IEP PMID:21549764; IEP PMID:30550948
- Arrb1 (arrestin, beta 1): involved in, IEP PMID:12614678; IEA
- Arrb2 (arrestin, beta 2): involved in, IEP PMID:12614678; IEA
- Bdnf (brain-derived neurotrophic factor): involved in, IEP PMID:30550948
- Cartpt (CART prepropeptide): involved in, IEP PMID:32198124
- Creb1 (cAMP responsive element binding protein 1): involved in, IEP PMID:19324071
- Egr1 (early growth response 1): involved in, IEP PMID:30550948
- Fosb (FosB proto-oncogene, AP-1 transcription factor subunit): involved in, IEP PMID:20438612; IEP PMID:23185589; IEP PMID:31442272
- Gad1 (glutamate decarboxylase 1): involved in, IEP PMID:15673448
- Gria1 (glutamate ionotropic receptor AMPA type subunit 1): involved in, IMP PMID:22072679; IEP PMID:24201449; IEP PMID:25716866; IEP PMID:32717192
- Grm5 (glutamate metabotropic receptor 5): involved in, IEP PMID:24296320
- Htr1a (5-hydroxytryptamine receptor 1A): involved in, IEP PMID:24055683
- Ncam1 (neural cell adhesion molecule 1): involved in, IEP PMID:15673448
- Npy1r (neuropeptide Y receptor Y1): involved in, IMP PMID:16766046
- Nsf (N-ethylmaleimide sensitive factor, vesicle fusing ATPase): involved in, IEP PMID:16361953
- Pnoc (prepronociceptin): involved in, IEP PMID:10224316; IEP PMID:11498977; IEP PMID:12093594
- Ppargc1a (PPARG coactivator 1 alpha): involved in, IEP PMID:32198124
- Prkcg (protein kinase C, gamma): involved in, ISS; IEA; ISO
- Rela (RELA proto-oncogene, NF-kB subunit): involved in, IEP PMID:18400403
- Slc1a1 (solute carrier family 1 member 1): involved in, ISO

Genes annotated directly: acts upstream of or within, ISO (9):
- Adra1b (adrenoceptor alpha 1B)
- Drd2 (dopamine receptor D2)
- Drd3 (dopamine receptor D3)
- Gabrb3 (gamma-aminobutyric acid type A receptor subunit beta 3)
- Grin1 (glutamate ionotropic receptor NMDA type subunit 1)
- Ppp1r1b (protein phosphatase 1, regulatory (inhibitor) subunit 1B)
- Ppp2r2a (protein phosphatase 2, regulatory subunit B, alpha)
- Ppp5c (protein phosphatase 5, catalytic subunit)
- Prkce (protein kinase C, epsilon)

Further genes annotated to more specific terms (9):
Adcy8, Aif1, Atg7, Ccl5, Kcnj6, Oprm1, Ppp1r9b, Ptk2, RT1-Bb

Identifier: GO:0043278
Parent terms: is a response to isoquinoline alkaloid
Child terms with annotated genes: cellular response to morphine (9)
